sex determination variant WBPhenotype:0000822
Caenorhabditis elegans, WormEnrichr library Phenotypes WormBase 2018

Set type: genes associated with a phenotype

Genes (11):
- C25D7.12 (pseudo)
- cdk-1 (Cyclin-dependent kinase 1)
- cdk-4 (Cyclin-dependent kinase 4 homolog)
- cye-1 (G1/S-specific cyclin-E)
- fkh-6 (Forkhead transcription factor fkh-6)
- pop-1 (Protein pop-1)
- sdc-3 (Zinc finger protein sdc-3)
- sys-1 (Beta-catenin homolog sys-1)
- tra-2 (Sex-determining transformer protein 2)
- ufd-2 (Ubiquitin conjugation factor E4 ufd-2)
- xol-1 (XO lethal protein 1)
